microRNA set: HLCS
Species: Homo sapiens
Database: miEAA, NPInter mature

microRNAs (9):
hsa-miR-1206, hsa-miR-2052, hsa-miR-3158-3p, hsa-miR-4316, hsa-miR-524-3p, hsa-miR-525-3p, hsa-miR-659-3p, hsa-miR-9-3p, hsa-miR-924
